# IRF2 (interferon regulatory factor 2)

Organism: Homo sapiens
Source: TFLink, small-scale evidence

Targets (12):
- BLMH (bleomycin hydrolase): electrophoretic mobility shift assay, inferred by curator [HTRI]; PMID 21190945, 22900683
- CIITA (class II major histocompatibility complex transactivator): inferred by curator [FANTOM4_via_DoRothEA, TRRUST]; PMID 10557076, 10956389, 29087512, 20211142
- CXCR4 (C-X-C motif chemokine receptor 4): inferred by curator [TRRUST]; PMID 29087512, 21447649
- DST (dystonin): chromatin immunoprecipitation assay, inferred by curator [GTRD, ReMap, TRRUST]; PMID 15560761, 29087512, 29126285, 27924024
- ERAP2 (endoplasmic reticulum aminopeptidase 2): chromatin immunoprecipitation assay, inferred by curator [GTRD, ReMap, TRRUST]; PMID 15691326, 29087512, 29126285, 27924024
- IFNB1 (interferon beta 1): inferred by curator [TRRUST]; PMID 17073600, 29087512, 8021262
- IFNGR1 (interferon gamma receptor 1): chromatin immunoprecipitation assay, inferred by curator [GTRD, ReMap, TRRUST]; PMID 29126285, 29087512, 18281489, 27924024
- IL4 (interleukin 4): inferred by curator [TRRUST]; PMID 7930616, 29087512
- MYC (MYC proto-oncogene, bHLH transcription factor): chromatin immunoprecipitation assay, inferred by curator [FANTOM4_via_DoRothEA, GTRD, ReMap]; PMID 10739671, 29126285, 27924024, 20211142
- NR3C1 (nuclear receptor subfamily 3 group C member 1): chromatin immunoprecipitation assay, inferred by curator [FANTOM4_via_DoRothEA, GTRD, ReMap]; PMID 29126285, 27924024, 20211142, 11463861
- SP100 (SP100 nuclear body protein): chromatin immunoprecipitation assay, inferred by curator [FANTOM4_via_DoRothEA, GTRD, ReMap]; PMID 29126285, 8810287, 27924024, 20211142
- TAP1 (transporter 1, ATP binding cassette subfamily B member): chromatin immunoprecipitation assay, inferred by curator [GTRD, ReMap, TRRUST]; PMID 29126285, 29087512, 15778351, 27924024
